# Decreased IgG1 Level MP:0008495

Organism: Mus musculus
Source: Enrichr library MGI Mammalian Phenotype Level 4 2024
Set type: genes associated with a phenotype
Resource: http://www.informatics.jax.org/

Genes (99):
Aicda Akap13 Arhgef4 Arid3a Atp11c Bach2 Batf Bcl6 Birc3 Bmal1 C3ar1 Cd19 Cd207 Cd22 Cd274 Cd37 Cd40 Cd40lg Cd79a Cd79b Cd81 Cd83 Dbnl Cr2 Dll1
Fcer1g Fcer2a Fli1 Gcnt3 Hells HLA-DQB1 Hoxc4 Icosl Ifnar2 Ighm Igll1 Il13 Il21 Il21r Il4 Il4ra Il5ra Il6st Rif1 Irf4 Itpkb Lck Lta Ltb Map3k8
Map4k3 Mavs Mir155 Msh2 Mybl1 Nedd4 Nfatc1 Nfil3 Nfkb1 Nfkb2 Nfkbia Nlrp10 Nup98 Pax5 Pik3cd Polq Pou2af1 Pou2f2 Prkd2 Ptgs2 Rasgrp3 Rel Rela Rfx5 Rnf168
Rnf8 Rsad2 Ruvbl2 Sash3 Cd36 Sdc1 Sh2d1a Sh3bp2 Spib Spns2 Sppl2a Stat6 Syk Tlr7 Tlr8 Tnf Tnfrsf13b Tnfrsf13c Tnfrsf1a Traf5 Vav1 Vav2 Xbp1 Zeb1
